Phenotype: decreased mitotic cohesin loading
Species: Schizosaccharomyces pombe
Database: PomBase single-locus phenotype annotations
Description: A cell phenotype observed in the vegetative growth phase of the life cycle in which cohesin loading is decreased during the mitotic cell cycle. Cohesin loading is the topological linking of a cohesin ring complex to chromatin.
Identifier: FYPO:0005555
Synonyms: decreased cohesin loading during mitotic cell cycle; decreased cohesin loading during vegetative growth; decreased mitotic cohesin association with chromatin; decreased mitotic cohesin localization to chromatin; reduced mitotic cohesin loading
Parent terms: is a abnormal protein localization during vegetative growth; is a abnormal regulation of molecular function; is a abnormal cohesin loading

Genes whose perturbation gives this phenotype (3):
- mis4 (adherin Mis4): mis4-C-B (amino_acid_deletion_and_mutation, Not assayed or wild type, Chromatin immunoprecipitation experiment) PMID:33176147; mis4-242 (amino_acid_mutation, Not assayed or wild type, microscopy) PMID:11069892; mis4-C-AB (amino_acid_deletion_and_mutation, Not assayed or wild type, Chromatin immunoprecipitation experiment) PMID:33176147; 1 more
- SPOM_SPAC9G1.08C (phospholipase): phi1delta (deletion, Chromatin immunoprecipitation experiment) PMID:40193710; phi1delta (deletion, microscopy) PMID:40193710
- psm3 (cohesin subunit Psm3): psm3-KQ (amino_acid_mutation, Not assayed or wild type, Enzyme assay data) PMID:26687354
